Organism: Homo sapiens
Source: Harmonizome dataset GeneSigDB Published Gene Signatures
Set type: PubMedID
Association: gene-PubMedID associations by PubMedID of publication reporting gene signature
Measurement: association by data aggregation

Genes (27):
- BCL7A (BAF chromatin remodeling complex subunit BCL7A)
- HLA-DQB1 (major histocompatibility complex, class II, DQ beta 1)
- ENPP2 (ectonucleotide pyrophosphatase/phosphodiesterase 2)
- AICDA (activation induced cytidine deaminase)
- CD79B (CD79b molecule)
- DTX1 (deltex E3 ubiquitin ligase 1)
- MME (membrane metalloendopeptidase)
- EOMES (eomesodermin)
- CD19 (CD19 molecule)
- ALOX5 (arachidonate 5-lipoxygenase)
- H4C3 (H4 clustered histone 3)
- SPIB (Spi-B transcription factor)
- KLHL6 (kelch like family member 6)
- FCER1G (Fc epsilon receptor Ig)
- KLHL14 (kelch like family member 14)
- CD80 (CD80 molecule)
- VPREB3 (V-set pre-B cell surrogate light chain 3)
- H4C2 (H4 clustered histone 2)
- H4C8 (H4 clustered histone 8)
- IRAG2 (inositol 1,4,5-triphosphate receptor associated 2)
- CD79A (CD79a molecule)
- USP46 (ubiquitin specific peptidase 46)
- BCAT1 (branched chain amino acid transaminase 1)
- SMARCB1 (SWI/SNF related BAF chromatin remodeling complex subunit B1)
- SYK (spleen associated tyrosine kinase)
- TCL1A (TCL1 family AKT coactivator A)
- H4C11 (H4 clustered histone 11)

Set: 17898315-Table1
Study: PMID:17898315
Link: http://genesigdb.org/genesigdb/signaturedetail.jsp?signatureId=17898315-Table1
